Organism: Homo sapiens
Source: Alliance of Genome Resources disease annotations
Evidence codes: IAGP association of genotype and phenotype; IDA direct assay; IEA electronic annotation; IEP expression pattern; IMP mutant phenotype

Associated genes (21):
- CCN2 (cellular communication network factor 2): marker via orthology, IEA based on Ccn2 (Rno)
- DES (desmin): implicated, IDA PMID:11298680
- MAP2K3 (mitogen-activated protein kinase kinase 3): implicated, IMP PMID:11593045
- MAP2K6 (mitogen-activated protein kinase kinase 6): implicated, IMP PMID:11593045
- MYH1 (myosin heavy chain 1): implicated via orthology, IEA based on Mhc (Dme)
- MYH13 (myosin heavy chain 13): implicated via orthology, IEA based on Mhc (Dme)
- MYH15 (myosin heavy chain 15): implicated via orthology, IEA based on Mhc (Dme)
- MYH2 (myosin heavy chain 2): implicated via orthology, IEA based on Mhc (Dme)
- MYH3 (myosin heavy chain 3): implicated via orthology, IEA based on Mhc (Dme)
- MYH4 (myosin heavy chain 4): implicated via orthology, IEA based on Mhc (Dme)
- MYH6 (myosin heavy chain 6): implicated via orthology, IEA based on Mhc (Dme)
- MYH7 (myosin heavy chain 7): implicated via orthology, IEA based on Mhc (Dme)
- MYH7B (myosin heavy chain 7B): implicated via orthology, IEA based on Mhc (Dme)
- MYH8 (myosin heavy chain 8): implicated via orthology, IEA based on Mhc (Dme)
- MYPN (myopalladin): implicated via orthology, IEA based on Mypn (Mmu)
- PRKCD (protein kinase C delta): marker via orthology, IEA based on Prkcd (Rno)
- SCD (stearoyl-CoA desaturase): implicated via orthology, IEA based on Desat1 (Dme)
- SCD5 (stearoyl-CoA desaturase 5): implicated via orthology, IEA based on Desat1 (Dme)
- TNNI3 (troponin I3, cardiac type): implicated via orthology, IEA based on Tnni3 (Mmu) | implicated, IAGP PMID:16288990
- TNNT2 (troponin T2, cardiac type): implicated, IAGP PMID:16651346
- WRN (WRN RecQ like helicase): marker, IEP PMID:15916825

Further genes annotated to more specific terms (7):
- ACE (angiotensin I converting enzyme)
- KIF20A (kinesin family member 20A)
- VWF (von Willebrand factor)
- FLNC (filamin C)
- CCL2 (C-C motif chemokine ligand 2)
- UTS2R (urotensin 2 receptor)
- UTS2 (urotensin 2)

Disease: restrictive cardiomyopathy
An intrinsic cardiomyopathy characterized by impaired ventricular filling, with normal or decreased diastolic volume of either or both ventricles typically resulting from increased stiffness of the myocardium.
Identifier: DOID:397
Synonyms: constrictive cardiomyopathy; primary restrictive cardiomyopathy; RCM; restrictive cardiomyopathies
Parent terms: is a intrinsic cardiomyopathy
Child terms with annotated genes: familial restrictive cardiomyopathy 6 (1); hypertrophic cardiomyopathy 26 (1); familial restrictive cardiomyopathy 1 (1); familial restrictive cardiomyopathy 3 (1); endomyocardial fibrosis (6)
